Organism: Homo sapiens
Source: Enrichr library Rummagene signatures
Set type: gene sets mined from supplementary tables of open-access papers
Resource: https://rummagene.com/

Labelled up (18):
- ABL2 (ABL proto-oncogene 2, non-receptor tyrosine kinase)
- BACE1 (beta-secretase 1)
- DLC1 (DLC1 Rho GTPase activating protein)
- EGR1 (early growth response 1)
- FUT8 (fucosyltransferase 8)
- GDNF (glial cell derived neurotrophic factor)
- INHBB (inhibin subunit beta B)
- LAMA1 (laminin subunit alpha 1)
- MBD3 (methyl-CpG binding domain protein 3)
- MBOAT7 (membrane bound acylglycerophosphatidylinositol O-acyltransferase MBOAT7)
- MEGF8 (multiple EGF like domains 8)
- NFASC (neurofascin)
- PALLD (palladin, cytoskeletal associated protein)
- PDK4 (pyruvate dehydrogenase kinase 4)
- PLP2 (proteolipid protein 2)
- PLXNA1 (plexin A1)
- RORA (RAR related orphan receptor A)
- TRIM32 (tripartite motif containing 32)

Gene set: PMC9538974-JCB 202111137 TableS3.xlsx-AD16 EX527 Up Genes GO BP-Unnamed 60
Study: PMC9538974
